# spinocerebellar ataxia 29

Organism: Caenorhabditis elegans
Source: Alliance of Genome Resources disease annotations
Evidence codes: IEA electronic annotation

An autosomal dominant cerebellar ataxia that is characterized by progressive ataxia, intellectual disability, dysarthria and ophthalmoplegia, and has material basis in mutation in the ITPR1 gene.

Associated genes (1):
- itr-1 (Inositol 1,4,5-trisphosphate receptor itr-1): implicated via orthology, IEA based on ITPR1 (Hsa)

Identifier: DOID:0050978
Synonyms: ACV; aplasia of cerebellar vermis; CEREBELLAR ATAXIA, CONGENITAL NONPROGRESSIVE, AUTOSOMAL DOMINANT; cerebellar ataxia, early-onset, nonprogressive; cerebellar vermis aplasia; CNPCA
Parent terms: is a autosomal dominant cerebellar ataxia
